Set: LINC02703
Species: Homo sapiens
Database: Enrichr library lncHUB lncRNA Co-Expression
Set type: genes whose expression correlates most with the named gene across public RNA-seq samples
Resource: https://amp.pharm.mssm.edu/lnchub/

Genes (100):
ABLIM3, AGBL3, ANGPTL4, ATP8B3, C19orf67, C5orf46, CADM1, CALCR, CCDC148, CCDC91, CD70, CDH6, CDK18, CES4A, CFAP36, CFAP96, CHST15, CMC4, COL23A1, COXFA4L2, EDA2R, ENPEP, ENPP3, EPO, F8,
FAM13A, FBXO16, FBXO17, GAL3ST1, GALNT14, GLB1L, GLIS1, GLRX, HILPDA, HPCAL1, HSD3B7, IKBIP, INSIG2, KBTBD11, KLHDC10, KRABD3, LGI4, LINC02881, LOX, MAP3K7CL, MAP7D2, MTCP1, MXRA7, MYOCOS, NNMT,
NOL3, NR1H4, NR3C1, NRP1, PDE10A, PF4V1, PGF, PLOD2, PLPPR5, PNCK, POFUT4, PREX2, PRIMA1, PRKN, PROS1, PTPRM, RAB42, RASSF4, RBM43, RCBTB2, RNLS, SALL1, SEC14L6, SEMA5B, SLC15A4,
SLC28A1, SLC2A5, SLC39A14, SLC5A9, SMIM3, SNX10, SORCS3, SPAG4, SPINK13, SRFBP1, SYNPO, TCN2, TCTN1, TGFA, TGFBI, TLR3, TM4SF18, TMCC1, TMEM140, TMEM37, TRABD2B, TRPC1, TXNDC15, ZNF395, ZNF608
